CREB3L2
Homo sapiens, Harmonizome dataset Pathway Commons Protein-Protein Interactions

cAMP responsive element binding protein 3-like 2. This gene encodes a member of the oasis bZIP transcription factor family. Members of this family can dimerize but form homodimers only. The encoded protein is a transcriptional activator. Translocations between this gene on chromosome 7 and the gene fused in sarcoma on chromosome 16 can be found in some tumors. Multiple transcript variants encoding different isoforms have been found for this gene. [provided by RefSeq, Dec 2011] (NCBI Entrez Gene Database, 64764)

Link: http://www.ncbi.nlm.nih.gov/gene/64764
Set type: interacting protein
Association: protein-protein associations from low-throughput or high-throughput protein-protein interaction data
Measurement: association by data aggregation

Genes (81):
DYNC1LI1, PPP2CA, STRN, FBXW7, TLK2, DYNLL2, PRKAR2A, DYNC2I1, TP53BP1, MTPAP, NEK9, GLCCI1, MOB4, HMMR, ZMYM2, FBXO38, PRKACA, HDAC2, ELAVL1, UBE2D3, PPP2CB, DYNLL1, GAS7, SPAG5, CTTNBP2NL,
UBA1, KANK2, KDM1A, RND1, LTF, AGGF1, FBXO30, CEP19, DYNC1LI2, TRPS1, STK25, TLK1, RCOR1, AMBRA1, PRKAR1A, PIGR, KNSTRN, ARB2A, PTP4A1, MPO, ZNF609, UBC, DYNLRB1, GCFC2, KANK1,
GPHN, STRIP1, DCAF7, PPP2R1A, RCOR3, SACK1D, STRN3, PRKAR1B, PDCD10, STRN4, SKP1, MASTL, ZMYM4, SUMO2, MORC3, GULP1, RGS16, PXN, DYNC1H1, DYNC1I2, EML3, PIP, PRKACG, DEFA1, ZNF212,
ZMYM3, DYNC2I2, IFFO2, CIZ1, PRKAR2B, PRKACB
